Organism: Drosophila melanogaster
Source: FlyBase phenotype annotations (phenotypic class, or the anatomical structure affected)

Genes whose perturbation gives this phenotype (1):
- not (non-stop): not<unspecified> PMID:11182084; not<1> (somatic clone) PMID:11182084

Phenotype: adult lamina marginal glial cell
Specialized ensheathing glial cell of the lamina (Edwards et al., 2012; Kremer et al., 2017). These cells form a contiguous layer at the proximal surface of the lamina and associate with multiple lamina columns (Edwards et al., 2012; Kremer et al., 2017). Their processes extend into the lamina, ensheathing proximal parts of the cartridges (Kremer et al., 2017). They also extend protrusions proximally into the outer chiasm (Kremer et al., 2017). It is between the marginal glial cells and epithelial glial cells that the R1-R6 growth cones terminate (Poeck et al., 2001; Winberg et al., 1992). There are around 100 of these cells per lamina (Kremer et al., 2017).
Identifier: FBbt:00005722
Synonyms: adult lamina ensheathing glial cell; L-EG
Parent terms: is a adult optic lobe ensheathing glial cell; is a adult lamina neuropil associated glial cell; part of optic cartridge
